RETINOSCHISIS 1, X-LINKED, JUVENILE
Homo sapiens, Enrichr library DisGeNET

Set type: genes associated with a disease
Resource: https://www.disgenet.org

Genes (15):
- ARG1 (arginase 1)
- CCL17 (C-C motif chemokine ligand 17)
- CCL18 (C-C motif chemokine ligand 18)
- CD99 (CD99 molecule (Xg blood group))
- CXCL10 (C-X-C motif chemokine ligand 10)
- ESR1 (estrogen receptor 1)
- GADD45A (growth arrest and DNA damage inducible alpha)
- IGHG3 (immunoglobulin heavy constant gamma 3 (G3m marker))
- IL5 (interleukin 5)
- PAFAH1B1 (platelet activating factor acetylhydrolase 1b regulatory subunit 1)
- RS1 (retinoschisin 1)
- SF3B1 (splicing factor 3b subunit 1)
- SLC5A1 (solute carrier family 5 member 1)
- TET2 (tet methylcytosine dioxygenase 2)
- YWHAE (tyrosine 3-monooxygenase/tryptophan 5-monooxygenase activation protein epsilon)
